Organism: Xenopus laevis
Source: Alliance of Genome Resources disease annotations
Further genes annotated only to more specific terms: 501
Evidence codes: IEA electronic annotation

Associated genes (2):
- strap.L (serine/threonine kinase receptor associated protein L homeolog): implicated via orthology, IEA based on STRAP (Hsa)
- strap.S (serine/threonine kinase receptor associated protein S homeolog): implicated via orthology, IEA based on STRAP (Hsa)

Disease: squamous cell neoplasm
A cell type benign neoplasm composed_of epithelial cells located in the ectodermal or endodermal cells linking body cavities.
Identifier: DOID:3168
Synonyms: epidermoid cell tumor; squamous cell neoplasms; squamous cell tumor
Parent terms: is a cell type benign neoplasm; is a Glandular and Epithelial Neoplasms
Child terms with annotated genes: acanthoma (8); squamous cell carcinoma (459); papilloma (49); papillary carcinoma (10)
